lipid catabolic process
Candida albicans SC5314, Gene Ontology annotations

The chemical reactions and pathways resulting in the breakdown of lipids, compounds soluble in an organic solvent but not, or sparingly, in an aqueous solvent.

Identifier: GO:0016042
Synonyms: lipid breakdown; lipid catabolism; lipid degradation; lipolysis
Parent terms: is a lipid metabolic process; is a catabolic process
Child terms with annotated genes: steroid catabolic process (1); fatty acid catabolic process (28); phospholipid catabolic process (10); sphingolipid catabolic process (3); glycerolipid catabolic process (13); fatty acid derivative catabolic process (2)
Aspect: biological process
Evidence codes: IDA direct assay; IEA electronic annotation; ISS sequence or structural similarity

Genes annotated directly (10):
- LIP10 (Lip10p): acts upstream of or within, IEA; ISS PMID:11131027
- LIP1 (Lip1p): acts upstream of or within, IDA PMID:9043110; IEA
- LIP8 (Lip8p): acts upstream of or within, IEA; ISS PMID:11131027
- LIP6 (Lip6p): acts upstream of or within, IEA; ISS PMID:11131027
- LIP5 (Lip5p): acts upstream of or within, IEA; ISS PMID:11131027
- LIP7 (Lip7p): acts upstream of or within, IEA; ISS PMID:11131027
- LIP4 (Lip4p): acts upstream of or within, IEA; ISS PMID:11131027
- LIP3 (Lip3p): acts upstream of or within, IEA; ISS PMID:11131027
- LIP9 (Lip9p): acts upstream of or within, ISS PMID:11131027; IEA
- LIP2 (Lip2p): acts upstream of or within, IEA; ISS PMID:11131027

Further genes annotated to more specific terms (48):
PLB5, AYR1, PXA2, PLB2, PLB3, CAALFM_C205980CA, CAALFM_C205960CA, CAALFM_C201660CA, EHT1, CAALFM_C602420WA, PXA1, FOX3, AYR2, CAALFM_CR08670CA, PLD1, PEX5, ECI1, POX1-3, TES15, PLB1, POT1, CAALFM_C304350CA, GDE1, HPD1, PLB4.5,
CAALFM_C205990CA, CAALFM_C202820CA, SMP2, SPO1, CAALFM_C207410WA, FOX2, POX1, CAALFM_C102270CA, PXP2, CAALFM_C207240CA, CAALFM_C301940CA, CAALFM_CR08920WA, CAT2, CAALFM_C303680WA, CAALFM_C301950CA, CAALFM_C604560WA, CAALFM_CR09510CA, YDC1, CTF1, POT1-2, ATG15, CAALFM_C505360CA, TES1
